Organism: Homo sapiens
Source: Harmonizome dataset GeneRIF Biological Term Annotations
Set type: biological term
Association: gene-biological term associations from literature-supported statements describing functions of genes
Measurement: association by literature curation

Genes (305):
ABCB1, ACHE, ADAM17, ADAMTS13, AHR, AHSG, AKT1, ALDH2, ANP32A, ANXA1, ANXA2, APOBEC3G, APP, ARHGAP24, ASF1A, ASF1B, ASXL1, ATP1A1, AURKB, AXIN1, BAX, BBC3, BCL2, BCL2L1, BCL2L11,
BLNK, BSG, BTN3A1, BTRC, C3, CACNA1A, CALR, CAMP, CAPN2, CASP1, CASP3, CASP5, CASP8, CASP9, CCL2, CCL4, CCL5, CCNB1, CCR5, CD160, CD226, CD244, CD38, CD4, CD40,
CD47, CD55, CD59, CD63, CD80, CD81, CD86, CDH1, CDKN1A, CDX2, CFLAR, CFTR, CGB3, CLDN1, CLEC10A, CLEC4C, CLIC1, CLOCK, CNR1, CNR2, CR1, CRP, CSNK1D, CSNK1E, CTLA4,
CTNNB1, CXCL1, CXCL12, CXCL8, CXCL9, CXCR4, DCN, DCST2, DDIT3, DEPTOR, DIABLO, DUOX2, ECT2, EGFR, EHMT2, ELN, EPCAM, EPO, ERBB2, ERCC6, ESR1, EXOC6, EZR, F2RL1, F3,
FAS, FCGR1A, FCGR2A, FCGR3A, FCN2, FGF23, FKBP5, FLT1, FN1, FOXP3, FPR1, FUT1, GADD45A, GAS6, GATA2, GJA1, GOLPH3, GPER1, GPX1, GRM5, GSK3B, GZMH, H1-2, HAVCR2, HCN4,
HGF, HLA-E, HLA-G, HMGB1, HMGCR, HOTAIR, HRAS, HTR2A, HTRA2, ID1, ID2, IFIH1, IFN1@, IFNG, IGF1, IGFBP5, IHH, IKBKB, IKBKG, IL10, IL1A, IL1B, IL2, IL25, IL2RA,
IL33, IL5, IL6, INHBA, ITGAL, ITGB1, ITGB2, ITGB3, ITPR1, JDP2, JUN, KIR2DS5, KIR3DL1, KLRC2, KLRD1, KLRK1, KNG1, LDHB, LEFTY2, LGMN, LILRB2, MAF1, MAPK1, MAPK14, MAPT,
MDM2, MET, MFN2, MGMT, MMP13, MMP14, MMP15, MMP16, MMP2, MMP9, MS4A2, MSN, MTA1, MTOR, MYC, MYD88, MYL9, NAMPT, NCR1, NCR2, NCR3, NECTIN2, NFKB1, NKX3-2, NLRP1,
NLRP3, NME1, NOD2, OPRM1, ORAI1, OS9, OTOF, PAEP, PARK7, PDCD6IP, PECAM1, PGF, PIK3CA, PLA2G5, PLCB1, PLCG2, PLCZ1, PLK1, PMAIP1, PPARA, PRKCQ, PRKCZ, PRKX, PRL, PRNP,
PRTN3, PSTPIP1, PTEN, PTGS2, PTK2B, PTPN6, PTTG1, PVR, PYCARD, RAB8A, RAC1, RALBP1, RARG, RDX, RHBDL2, RHOA, RNASE2, ROCK1, RPS6KA6, RYR2, S100A6, S100A8, S100A9, S1PR3, SAMHD1,
SCD, SDC1, SERPINB9, SLAMF6, SLAMF7, SLC6A2, SNAI2, SORBS3, SP1, SPN, SRC, SREBF2, STAT3, STK38L, STK4, SYK, THBS1, TICAM1, TLK1, TLR1, TLR2, TLR3, TLR4, TLR5, TLR7,
TLR8, TLR9, TNF, TNFAIP6, TNFRSF10A, TNFRSF10B, TNFRSF13B, TNFRSF18, TNFRSF1B, TNFSF10, TNFSF13, TNFSF14, TP53, TPI1, TRA, TREM1, TRIM21, TRPV1, TSHR, TTBK2, TXN, UPF1, UPF2, VWF, WNT3,
WNT5A, XPO1, YY1, ZAP70, ZEB1

Gene set: triggering
